Disease: corpus callosum agenesis-abnormal genitalia syndrome
Species: Danio rerio
Database: Alliance of Genome Resources disease annotations
Description: A syndrome characterized by agenesis of the corpus callosum, severe intellectual disability, seizures, and spasticity with males showing a severe phenotype and females showing a mild or non-affected phenotype that has material basis in mutation in ARX on chromosome Xp21.3.
Identifier: DOID:0112151
Synonyms: ACC-abnormal genitalia syndrome; ACC with abnormal genitalia; agenesis of corpus callosum with abnormal genitalia; corpus callosum agenesis with abnormal genitalia; microcephaly-corpus callosum agenesis-abnormal genitalia syndrome; Proud-Levine-Carpenter syndrome
Parent terms: is a X-linked monogenic disease; is a intellectual disability; is a syndrome; is a Urogenital Abnormalities; is a Agenesis of Corpus Callosum
Evidence codes: IEA electronic annotation

Associated genes (2):
- arxa (aristaless related homeobox a): implicated via orthology, IEA based on ARX (Hsa)
- arxb (aristaless related homeobox b): implicated via orthology, IEA based on ARX (Hsa)
